Organism: Homo sapiens
Source: MSigDB 2026.2.Hs, BioCarta pathways

Members (10):
- COL4A1 (collagen type IV alpha 1 chain)
- COL4A6 (collagen type IV alpha 6 chain)
- IBSP (integrin binding sialoprotein)
- ENPP1 (ectonucleotide pyrophosphatase/phosphodiesterase 1)
- COL4A2 (collagen type IV alpha 2 chain)
- COL4A5 (collagen type IV alpha 5 chain)
- SPP1 (secreted phosphoprotein 1)
- ALPL (alkaline phosphatase, biomineralization associated)
- COL4A3 (collagen type IV alpha 3 chain)
- COL4A4 (collagen type IV alpha 4 chain)

Gene set: BIOCARTA_NPP1_PATHWAY
Regulators of Bone Mineralization
